basophil - Bone Marrow
Homo sapiens, Enrichr library HuBMAP ASCTplusB augmented 2022

Set type: marker genes of a cell type
Resource: https://hubmapconsortium.github.io/ccf-asct-reporter/

Genes (104):
PRTN3, MCEMP1, STAR, ANKRD18A, TRGC2, GATA2, HP, MS4A2, SPTA1, APOBR, SLC27A2, PRRT4, PRG2, ADGRG3, ADGRE1, CPA3, SERPINB10, ACSM1, SIRPB2, CYBB, HBA1, CTSG, LGALS12, GATA1, F13A1,
FRAT1, NKG7, SLC18A2, CEACAM6, HAL, MBOAT1, CLEC5A, PLB1, SLCO4C1, TCN1, RHAG, IL5RA, AFF2, PROK2, DMTN, GRAP2, RETN, P2RY13, IL3RA, PIWIL4, RP11-872D17.8, P2RY1, STAB1, LPO, SLC24A3,
TRGC1, STAC3, OR2W3, EPX, CLC, CST7, CEBPE, S100A9, RAB44, NFAM1, GHRL, ITGA2B, CLEC4D, CASZ1, FYB1, MNDA, MPO, ELANE, GFI1, ACRBP, VSTM1, S100A8, COL23A1, RNASE2, KEL,
CLEC1B, AC004381.8, ALAS2, CRACD, AZU1, GRIK5, C3AR1, PADI2, P2RY2, TESC, HDC, FCGR1A, S100P, SIGLEC5, CSTA, GP1BA, PLPPR3, IL33R, RNASE3, MS4A3, GPR141, ITGAM, SUCNR1, CLEC12A, SLC45A3,
BPI, CLEC12B, OSM, KCNK5
